glial cytoplasmic inclusion
Canis lupus familiaris, Gene Ontology annotations

Non-membrane-bound cytoplasmic inclusions composed of 10-40 nm granule-coated fibrils. These inclusions have an abnormal accumulation of alpha-synuclein protein and are found in association with multiple system atrophy.

Identifier: GO:0097409
Synonyms: GCI
Parent terms: is a inclusion body
Aspect: cellular component
Evidence codes: IEA electronic annotation

Genes annotated directly (1):
- FBXO7 (F-box protein 7): located in, IEA
